GO term: adenylylsulfate-ammonia adenylyltransferase activity
Species: Bos taurus
Database: Gene Ontology annotations
Description: Catalysis of the reaction: 5'-adenylyl sulfate + NH4 = adenosine 5'-phosphoramidate + 2 H+ + sulfate.
Identifier: GO:0047352
Synonyms: adenylylsulphate-ammonia adenylyltransferase activity
Parent terms: is a adenylyltransferase activity
Aspect: molecular function
Evidence codes: IEA electronic annotation; ISS sequence or structural similarity

Genes annotated directly (1):
- FHIT (fragile histidine triad diadenosine triphosphatase): enables, IEA; ISS
